GO term: acid sphingomyelin phosphodiesterase activity
Species: Gallus gallus
Database: Gene Ontology annotations
Description: Catalysis of the reaction: H2O + sphingomyelin = ceramide + choline phosphate + H+ in an acidic environment.
Identifier: GO:0061750
Synonyms: acid sphingomyelinase
Parent terms: is a sphingomyelin phosphodiesterase activity
Aspect: molecular function
Evidence codes: IBA biological aspect of ancestor; IEA electronic annotation

Genes annotated directly (1):
- SMPD1 (sphingomyelin phosphodiesterase 1): enables, IBA; IEA
